# UFL1-AS1

Organism: Homo sapiens
Source: Enrichr library lncHUB lncRNA Co-Expression
Set type: genes whose expression correlates most with the named gene across public RNA-seq samples
Resource: https://amp.pharm.mssm.edu/lnchub/

Genes (100):
FUT9, LHFPL4, TTYH1, TSC22D4, KLHL32, ALDOC, KCND2, LRRTM3, HES6, NRXN1, PLEKHB1, SMIM45, FAM107A, HSD11B1L, OLIG2, ADCY2, CACNG7, BAALC, GRIA4, ADGRB3, QKI, CTNND2, GPM6B, PURG, GFAP,
WASF3, B3GAT2, CADM2, RAB41, DNER, ATP6V1G2, GALNT13, NDRG2, PAQR6, APBA2, ACYP2, NKAIN4, SCHIP1, AMER2, RND2, NIM1K, CASTOR3P, DAAM2, LIX1, HEPN1, IL17D, COA5, ZCCHC18, PCDHGA3, LUZP2,
SLC25A53, FAM229B, SALL2, FAM181B, ATAT1, CDH10, DNAJC18, FEZ1, SEPTIN3, KLHL25, MIR9-1HG, PCYT1B, GPM6A, CXXC4, LASP1NB, CDKL3, SYT11, GRIK4, MTSS2, DCAKD, B3GAT1, PRTFDC1, GRIA3, FRMPD3, IQCK,
HEPACAM, APC2, SCD5, GRID2, RFTN2, GPRC5B, THRA, NCAM1, KCNJ10, CDH20, VXN, RFX4, DCLK2, DTNA, MLC1, ADCYAP1R1, CSPG5, ENHO, SNN, KCNN3, PPP2R2B, PHYHIPL, NPAS3, PEA15, FMN2
